Organism: Mus musculus
Source: miEAA, GO Annotations indirect mature

microRNAs (28):
mmu-let-7b-5p, mmu-miR-122-5p, mmu-miR-140-5p, mmu-miR-142a-5p, mmu-miR-154-5p, mmu-miR-15a-5p, mmu-miR-17-5p, mmu-miR-19b-3p, mmu-miR-1b-5p, mmu-miR-26a-5p, mmu-miR-27a-3p, mmu-miR-301b-3p, mmu-miR-324-3p, mmu-miR-340-5p, mmu-miR-344d-3p, mmu-miR-344e-3p, mmu-miR-369-3p, mmu-miR-374b-5p, mmu-miR-377-3p, mmu-miR-410-3p, mmu-miR-425-5p, mmu-miR-451a, mmu-miR-466f-3p, mmu-miR-466m-3p, mmu-miR-466o-3p,
mmu-miR-503-5p, mmu-miR-541-5p, mmu-miR-758-3p

microRNA set: positive regulation of transforming growth factor beta2 production (GO:0032915)
